Relations of Homo sapiens KBTBD4 in curated interaction databases, through Pathway Commons

KBTBD4 interacts with ABCF2 (BioGRID) [PMID 33417871]; ACACA (BioGRID) [PMID 33417871]; ACO2 (BioGRID) [PMID 33417871]; AFDN (BioGRID) [PMID 33417871]; AFG2A (BioGRID) [PMID 35379950]; AGFG1 (BioGRID) [PMID 33417871]; AGK (BioGRID) [PMID 33417871]; AHCY (BioGRID) [PMID 33417871]; AHNAK (BioGRID) [PMID 33417871]; AIFM1 (BioGRID) [PMID 35379950]; AKAP1 (BioGRID) [PMID 33417871]; AKAP12 (BioGRID) [PMID 33417871]; ALDH16A1 (BioGRID) [PMID 33417871]; ALDH9A1 (BioGRID) [PMID 33417871]; ANK2 (BioGRID) [PMID 33417871]; ANKRD40 (BioGRID) [PMID 33417871]; AP2M1 (BioGRID) [PMID 33417871]; ARAF (BioGRID) [PMID 35379950]; ARFGAP1 (BioGRID) [PMID 33417871]; ARFIP1 (BioGRID) [PMID 33417871]; ARPIN (BioGRID) [PMID 33417871]; ATIC (BioGRID) [PMID 33417871]; ATP1A3 (BioGRID) [PMID 33417871]; ATP4A (BioGRID) [PMID 33417871]; ATXN1 (IntAct) [PMID 32814053].
KBTBD4 interacts with ATXN2 (BioGRID) [PMID 33417871]; ATXN2L (BioGRID) [PMID 33417871]; AUP1 (BioGRID) [PMID 33417871]; BAG3 (BioGRID) [PMID 33417871]; BAG6 (BioGRID) [PMID 35379950]; BCL6 (IntAct) [PMID 30190310]; BRAP (BioGRID) [PMID 33417871]; BTF3 (BioGRID) [PMID 33417871]; CACUL1 (IntAct/BioGRID) [PMID 28514442, 33961781, 35379950]; CARM1 (BioGRID) [PMID 33417871]; CC2D1A (BioGRID) [PMID 33417871]; CCAR2 (BioGRID) [PMID 35379950]; CCDC22 (BioGRID) [PMID 33417871]; CCT2 (IntAct/BioGRID) [PMID 28514442]; CCZ1 (BioGRID) [PMID 33961781]; CCZ1B (BioGRID) [PMID 33961781]; CD2AP (BioGRID) [PMID 33417871]; CDC42EP1 (BioGRID) [PMID 35379950]; CDK1 (BioGRID) [PMID 33417871]; CEP170 (BioGRID) [PMID 33417871]; CEP78 (BioGRID) [PMID 35379950]; CHMP2B (BioGRID) [PMID 33417871]; CHORDC1 (BioGRID) [PMID 33417871]; CIP2A (BioGRID) [PMID 33417871]; CKAP5 (BioGRID) [PMID 33417871].
KBTBD4 interacts with CLINT1 (BioGRID) [PMID 33417871]; CLIP1 (BioGRID) [PMID 33417871]; CNN3 (BioGRID) [PMID 33417871]; COPB2 (BioGRID) [PMID 33417871]; COPS4 (BioGRID) [PMID 33417871, 35379950]; COPS5 (IntAct/BioGRID) [PMID 21145461]; CORO1B (BioGRID) [PMID 33417871]; CORO1C (BioGRID) [PMID 33417871]; CRK (BioGRID) [PMID 33417871]; CRKL (BioGRID) [PMID 33417871]; CRYAB (BioGRID) [PMID 33417871]; CSRP2 (BioGRID) [PMID 33417871]; CTNNB1 (BioGRID) [PMID 33417871]; CTTN (BioGRID) [PMID 33417871]; CUL3 (IntAct/BioGRID) [PMID 21145461, 28514442, 30190310, 33130828, 33417871, 33961781 and 4 more]; DCTN2 (BioGRID) [PMID 33417871]; DCTN3 (BioGRID) [PMID 33417871]; DCTN4 (BioGRID) [PMID 33417871]; DDX11 (IntAct/BioGRID) [PMID 28514442, 33961781]; DDX21 (BioGRID) [PMID 33417871]; DDX39A (BioGRID) [PMID 32393512]; DHX15 (BioGRID) [PMID 33417871]; DLGAP5 (BioGRID) [PMID 33417871]; DNAJB6 (BioGRID) [PMID 33417871]; DNAJC7 (BioGRID) [PMID 35379950].
KBTBD4 interacts with ECD (BioGRID) [PMID 33417871]; EFHD2 (BioGRID) [PMID 33417871]; EIF3A (BioGRID) [PMID 33417871]; EIF4B (BioGRID) [PMID 33417871]; ELP4 (BioGRID) [PMID 33417871]; ENSA (BioGRID) [PMID 33417871]; EPB41L3 (BioGRID) [PMID 33417871]; ERLIN2 (BioGRID) [PMID 33417871]; EXOC2 (BioGRID) [PMID 33417871]; FAM98A (BioGRID) [PMID 33417871]; FASN (BioGRID) [PMID 33417871]; FBXL17 (IntAct) [PMID 30190310]; FDPS (BioGRID) [PMID 33417871]; FHL1 (BioGRID) [PMID 33417871]; FLNA (BioGRID) [PMID 33417871]; FOXK1 (BioGRID) [PMID 33417871]; GEMIN4 (BioGRID) [PMID 33417871]; GIGYF2 (BioGRID) [PMID 33417871]; GLUD1 (BioGRID) [PMID 35379950]; GMNN (BioGRID) [PMID 33417871]; GOLGA5 (BioGRID) [PMID 33417871]; GTPBP4 (BioGRID) [PMID 33417871]; H1-2 (BioGRID) [PMID 33417871]; H2BC11 (BioGRID) [PMID 33417871]; H2BC17 (BioGRID) [PMID 33417871].
KBTBD4 interacts with H2BC21 (BioGRID) [PMID 33417871]; H2BC3 (BioGRID) [PMID 33417871]; HADHA (BioGRID) [PMID 33417871]; HCFC1 (BioGRID) [PMID 33417871]; HDLBP (BioGRID) [PMID 33417871]; HGS (BioGRID) [PMID 33417871]; HNF4A (BIND) [PMID 14988562]; HSP90AA1 (BioGRID) [PMID 22939624]; HSP90AB1 (IntAct) [PMID 22939624]; HSPA1A (BioGRID) [PMID 33417871]; HSPA1B (BioGRID) [PMID 33417871]; HSPA6 (BioGRID) [PMID 33417871, 35379950]; HSPA7 (BioGRID) [PMID 33417871]; HSPA8 (IntAct/BioGRID) [PMID 28514442, 33417871, 33961781]; HSPA9 (BioGRID) [PMID 33417871]; HSPB1 (IntAct/BioGRID) [PMID 32814053, 33417871]; HSPBP1 (BioGRID) [PMID 33417871, 35379950]; HUWE1 (BioGRID) [PMID 33417871, 35379950]; IARS1 (BioGRID) [PMID 33417871]; IGBP1 (BioGRID) [PMID 33417871]; IMMT (BioGRID) [PMID 33417871]; KDM1A (BioGRID) [PMID 33417871, 35379950]; KIF1B (IntAct) [PMID 32814053]; KLC2 (BioGRID) [PMID 33417871]; KLC4 (BioGRID) [PMID 33417871].
KBTBD4 interacts with KLHL14 (BioGRID) [PMID 33961781]; KPNA1 (BioGRID) [PMID 33961781]; KPNA5 (IntAct/BioGRID) [PMID 28514442, 33961781, 35379950]; KPNA6 (IntAct/BioGRID) [PMID 28514442, 33961781, 35379950]; KRT10 (BioGRID) [PMID 33417871]; KRT2 (BioGRID) [PMID 33417871]; KRT6A (BioGRID) [PMID 33417871]; LAMB1 (BioGRID) [PMID 33417871]; LAS1L (BioGRID) [PMID 35379950]; LGALS3BP (BioGRID) [PMID 35379950]; LIMA1 (BioGRID) [PMID 33417871]; LIMD1 (BioGRID) [PMID 33417871]; LIN7C (BioGRID) [PMID 33417871]; LRRC40 (BioGRID) [PMID 33417871]; LRRC47 (BioGRID) [PMID 33417871]; LZTR1 (IntAct/BioGRID) [PMID 28514442, 33961781]; MAGED2 (BioGRID) [PMID 33417871]; MAP7D3 (BioGRID) [PMID 35379950]; MAPT (BioGRID) [PMID 33417871]; MATR3 (BioGRID) [PMID 33417871]; MBD3 (BioGRID) [PMID 33417871]; MCCC1 (BioGRID) [PMID 33417871]; MCCC2 (BioGRID) [PMID 33417871]; MCU (BioGRID) [PMID 33417871]; MIA3 (BioGRID) [PMID 33417871].
KBTBD4 interacts with MIF (BioGRID) [PMID 33417871]; MPG (IntAct/BioGRID) [PMID 26186194, 28514442, 33961781]; MPP3 (IntAct/HPRD) [PMID 16169070]; MRE11 (BioGRID) [PMID 33417871]; MRPS22 (BioGRID) [PMID 33417871]; MRTFA (BioGRID) [PMID 33417871]; MRTFB (BioGRID) [PMID 33417871]; MTCH2 (BioGRID) [PMID 33417871]; MTHFD1 (BioGRID) [PMID 33417871]; MTREX (BioGRID) [PMID 33417871]; MYH9 (BioGRID) [PMID 33417871]; MYL12A (BioGRID) [PMID 33417871]; MYL12B (BioGRID) [PMID 33417871]; MYL6 (BioGRID) [PMID 33417871]; MYO6 (BioGRID) [PMID 33417871]; NAA15 (BioGRID) [PMID 33417871]; NAP1L4 (BioGRID) [PMID 33417871]; NCAPD2 (BioGRID) [PMID 33417871]; NDUFA8 (BioGRID) [PMID 33417871]; NEK9 (BioGRID) [PMID 33417871]; NFRKB (BioGRID) [PMID 33417871]; NOC2L (BioGRID) [PMID 33417871]; NOP56 (BioGRID) [PMID 33417871]; NOPCHAP1 (BioGRID) [PMID 33417871]; NPLOC4 (BioGRID) [PMID 33417871].
KBTBD4 interacts with NRBF2 (BioGRID) [PMID 33417871]; NSFL1C (BioGRID) [PMID 33417871]; NUDC (BioGRID) [PMID 33417871]; NUDCD3 (IntAct/BioGRID) [PMID 28514442, 33417871, 33961781, 35379950]; NUFIP2 (BioGRID) [PMID 33417871]; NUMBL (BioGRID) [PMID 33417871]; P4HA2 (BioGRID) [PMID 35379950]; PABPC1 (BioGRID) [PMID 33417871]; PATL1 (BioGRID) [PMID 33417871]; PC (BioGRID) [PMID 33417871]; PCCA (BioGRID) [PMID 33417871]; PCCB (BioGRID) [PMID 33417871]; PCMT1 (BioGRID) [PMID 33417871]; PDAP1 (BioGRID) [PMID 33417871]; PDLIM5 (BioGRID) [PMID 33417871]; PDRG1 (BioGRID) [PMID 33417871]; PDS5B (BioGRID) [PMID 33417871]; PEX1 (IntAct) [PMID 32814053]; PEX6 (IntAct/BioGRID) [PMID 28514442, 33961781]; PFAS (BioGRID) [PMID 33417871]; PFDN1 (BioGRID) [PMID 33417871]; PGAM5 (BioGRID) [PMID 33417871]; PGRMC1 (BioGRID) [PMID 33417871]; PHGDH (BioGRID) [PMID 33417871]; PI4K2B (IntAct/BioGRID) [PMID 28514442, 33961781].
KBTBD4 interacts with PICALM (BioGRID) [PMID 33417871]; PIH1D1 (BioGRID) [PMID 33417871]; PLK1 (BioGRID) [PMID 33417871]; PM20D2 (BioGRID) [PMID 33961781]; POLR2A (BioGRID) [PMID 35379950]; POLR2B (BioGRID) [PMID 35379950]; PPP1CA (BioGRID) [PMID 33417871]; PRKDC (BioGRID) [PMID 33417871]; PRKN (IntAct) [PMID 32814053]; PRPF31 (BioGRID) [PMID 33417871]; PRPSAP1 (BioGRID) [PMID 33417871]; PRSS1 (BioGRID) [PMID 33417871]; PRUNE1 (BioGRID) [PMID 33417871]; PSEN1 (IntAct) [PMID 32814053]; PSMA6 (BioGRID) [PMID 33417871]; PSMD11 (BioGRID) [PMID 33417871]; PSMD14 (BioGRID) [PMID 33417871]; PSMD3 (BioGRID) [PMID 33417871]; PSMD4 (BioGRID) [PMID 33417871]; PTEN (BioGRID) [PMID 26561776]; PTPN11 (BioGRID) [PMID 33417871]; PYGM (BioGRID) [PMID 33417871]; QARS1 (BioGRID) [PMID 33417871]; RAB21 (BioGRID) [PMID 33417871]; RAE1 (BioGRID) [PMID 33417871].
KBTBD4 interacts with RAF1 (BioGRID) [PMID 35379950]; RANBP2 (BioGRID) [PMID 33417871]; RANGAP1 (BioGRID) [PMID 33417871]; RAP1A (BioGRID) [PMID 33417871]; RAP1B (BioGRID) [PMID 33417871]; RBM15 (BioGRID) [PMID 33417871]; RBM27 (BioGRID) [PMID 33417871]; RBM4 (BioGRID) [PMID 33417871]; RCOR1 (BioGRID) [PMID 33417871, 35379950]; RIOK1 (BioGRID) [PMID 33417871]; RNF11 (IntAct) [PMID 32814053]; RPAP3 (BioGRID) [PMID 33417871]; RPL13 (BioGRID) [PMID 33417871]; RPL13A (BioGRID) [PMID 33417871]; RPL21 (BioGRID) [PMID 33417871]; RPL27 (BioGRID) [PMID 33417871]; RPL28 (BioGRID) [PMID 33417871]; RPL3 (BioGRID) [PMID 33417871]; RPL34 (BioGRID) [PMID 33417871]; RPL35A (BioGRID) [PMID 33417871]; RPL36 (BioGRID) [PMID 33417871]; RPL4 (BioGRID) [PMID 33417871]; RPL6 (BioGRID) [PMID 33417871]; RPL7 (BioGRID) [PMID 33417871]; RPL7A (BioGRID) [PMID 33417871].
KBTBD4 interacts with RPS14 (BioGRID) [PMID 33417871]; RPS16 (BioGRID) [PMID 33417871]; RPS17 (BioGRID) [PMID 33417871]; RPS18 (BioGRID) [PMID 33417871]; RPS27A (BioGRID) [PMID 33417871]; RPS4X (BioGRID) [PMID 33417871]; RPS6 (BioGRID) [PMID 33417871]; RPS8 (BioGRID) [PMID 33417871]; RPS9 (BioGRID) [PMID 33417871]; RRM2 (BioGRID) [PMID 33417871]; RUFY1 (BioGRID) [PMID 33417871]; SAMHD1 (BioGRID) [PMID 35379950]; SAP30BP (BioGRID) [PMID 33417871]; SCYL2 (BioGRID) [PMID 33417871]; SDCBP (BioGRID) [PMID 33417871]; SH3PXD2B (BioGRID) [PMID 33417871]; SIMC1 (IntAct/BioGRID) [PMID 28514442]; SLC25A6 (BioGRID) [PMID 35379950]; SLC4A7 (BioGRID) [PMID 33417871]; SLMAP (BioGRID) [PMID 33417871]; SMC3 (BioGRID) [PMID 33417871]; SMC4 (BioGRID) [PMID 33417871]; SMG1 (BioGRID) [PMID 33417871]; SNAP29 (BioGRID) [PMID 33417871]; SNRPE (BioGRID) [PMID 33417871].
KBTBD4 interacts with SNU13 (BioGRID) [PMID 33417871]; SNW1 (BioGRID) [PMID 33417871]; SOD1 (IntAct) [PMID 32814053]; SPC24 (BioGRID) [PMID 33417871]; SPDL1 (BioGRID) [PMID 33417871]; SQSTM1 (BioGRID) [PMID 33417871]; STAM2 (BioGRID) [PMID 33417871]; STEEP1 (BioGRID) [PMID 33417871]; SUGP1 (BioGRID) [PMID 33417871]; SUGP2 (BioGRID) [PMID 35379950]; TACC3 (BioGRID) [PMID 33417871]; TAF7 (BioGRID) [PMID 33417871]; TAGLN2 (BioGRID) [PMID 33417871]; TARDBP (IntAct/BioGRID) [PMID 32814053, 35379950]; TARS1 (BioGRID) [PMID 33417871]; TCERG1 (BioGRID) [PMID 33417871]; TCP1 (IntAct/BioGRID) [PMID 28514442, 33961781]; TLE1 (BioGRID) [PMID 33417871]; TLE4 (BioGRID) [PMID 33417871]; TLN2 (BioGRID) [PMID 33417871]; TOMM34 (BioGRID) [PMID 33417871]; TOX4 (BioGRID) [PMID 33417871]; TPP2 (BioGRID) [PMID 33417871]; TPR (BioGRID) [PMID 33417871]; TRIM55 (BioGRID) [PMID 31391242].
KBTBD4 interacts with TRIM63 (BioGRID) [PMID 31391242]; TTC1 (BioGRID) [PMID 33417871]; TUBA4A (BioGRID) [PMID 35379950]; TUBB2A (BioGRID) [PMID 35379950]; TXLNG (BioGRID) [PMID 33417871]; TXNDC9 (BioGRID) [PMID 33417871]; UBA1 (BioGRID) [PMID 33417871]; UBAP2 (BioGRID) [PMID 33417871]; UBE2M (BioGRID) [PMID 33417871]; UBR4 (BioGRID) [PMID 35379950]; UFD1 (BioGRID) [PMID 33417871]; UNC45A (BioGRID) [PMID 33417871]; USP15 (BioGRID) [PMID 33417871]; USP5 (BioGRID) [PMID 33417871]; USP7 (BioGRID) [PMID 33417871]; VCP (BioGRID) [PMID 33417871]; WASHC2A (BioGRID) [PMID 33417871]; WDTC1 (BioGRID) [PMID 35379950]; WFS1 (IntAct) [PMID 32814053]; WNK1 (BioGRID) [PMID 33417871]; XIAP (BioGRID) [PMID 33417871]; XRN1 (BioGRID) [PMID 33417871]; ZC3HAV1 (BioGRID) [PMID 33417871]; ZFAND5 (BioGRID) [PMID 33417871]; ZFYVE16 (BioGRID) [PMID 33417871].
KBTBD4 interacts with ZNF251 (BioGRID) [PMID 33417871]; ZYX (BioGRID) [PMID 33417871].